# inositol hexakisphosphate 5-kinase activity

Organism: Mus musculus
Source: Gene Ontology annotations
Aspect: molecular function
Evidence codes: IEA electronic annotation; ISO sequence orthology; ISS sequence or structural similarity

Catalysis of the reaction: 1D-myo-inositol hexakisphosphate + ATP = 5-diphospho-1D-myo-inositol 1,2,3,4,6-pentakisphosphate + ADP.

Genes annotated directly (5):
- Ip6k3 (inositol hexaphosphate kinase 3): enables, IEA
- Ppip5k2 (diphosphoinositol pentakisphosphate kinase 2): enables, ISS
- Ppip5k1 (diphosphoinositol pentakisphosphate kinase 1): enables, ISS; ISO
- Ip6k1 (inositol hexaphosphate kinase 1): enables, IEA
- Ip6k2 (inositol hexaphosphate kinase 2): enables, ISS; IEA; ISO

Identifier: GO:0000832
Synonyms: ATP:1D-myo-inositol-hexakisphosphate 5-phosphotransferase activity
Parent terms: is a inositol hexakisphosphate kinase activity
